# extracellular matrix

Organism: Drosophila melanogaster
Source: Gene Ontology annotations
Aspect: cellular component
Evidence codes: HDA high-throughput direct assay; IBA biological aspect of ancestor; IDA direct assay; IEA electronic annotation; ISM sequence model; ISS sequence or structural similarity; NAS non-traceable author statement; TAS traceable author statement

A structure lying external to one or more cells, which provides structural support, biochemical or biomechanical cues for cells or tissues.

Genes annotated directly (44):
- atk (artichoke): located in, IDA PMID:24496014
- Crys (Crystallin): located in, IDA PMID:1400628
- dpy (dumpy): located in, ISM PMID:18725942
- eys (eyes shut): located in, IDA PMID:17011488; IDA PMID:18297055
- frac (faulty attraction): is active in, IBA | located in, ISS PMID:21471368
- Kal1 (Kallmann syndrome 1): located in, TAS PMID:10908592
- l(2)gl (lethal (2) giant larvae): located in, IDA PMID:12222562
- LanA (Laminin A): located in, HDA PMID:26896675
- LanB1 (LanB1): located in, HDA PMID:26896675
- loh (lonely heart): is active in, IBA | located in, IDA PMID:23874219
- Mmp1 (Matrix metalloproteinase 1): located in, HDA PMID:26896675; IEA
- mspo (M-spondin): is active in, IBA | located in, IDA PMID:9205137; IEA
- Muc11A (Mucin 11A): located in, ISM PMID:18725942
- Muc12Ea (Mucin 12Ea): located in, ISM PMID:18725942
- Muc14A (Mucin 14A): located in, ISM PMID:18725942
- Muc18B (Mucin 18B): located in, ISM PMID:18725942
- Muc26B (Mucin 26B): located in, ISM PMID:18725942
- Muc30E (Mucin 30E): located in, ISM PMID:18725942
- Muc4B (Mucin 4B): located in, ISM PMID:18725942
- Muc55B (Mucin 55B): located in, ISM PMID:18725942
- Muc68Ca (Mucin 68Ca): located in, ISM PMID:18725942
- Muc68D (Mucin 68D): located in, ISM PMID:18725942
- Muc68E (Mucin 68E): located in, ISM PMID:18725942
- Muc91C (Mucin 91C): located in, ISM PMID:18725942
- Muc96D (Mucin 96D): located in, ISM PMID:18725942
- Mur11Da (Mucin related 11Da): located in, ISM PMID:18725942
- Mur18B (Mucin related 18B): located in, ISM PMID:18725942
- Mur29B (Mucin related 29B): located in, ISM PMID:18725942
- Mur2B (Mucin related 2B): located in, ISM PMID:18725942
- Mur82C (Mucin related 82C): located in, ISM PMID:18725942
- Mur89F (Mucin related 89F): located in, ISM PMID:18725942
- NetA (Netrin-A): located in, TAS PMID:10908592; IEA
- NetB (Netrin-B): located in, TAS PMID:10908592; IEA
- nompA (no mechanoreceptor potential A): located in, IDA PMID:11239432
- prc (pericardin): is active in, IBA | located in, IDA PMID:12070098; HDA PMID:26896675
- shf (shifted): located in, IDA PMID:15691765
- SPARC (Secreted protein, acidic, cysteine-rich): is active in, IBA | located in, HDA PMID:26896675
- Ten-a (Tenascin accessory): located in, ISS PMID:7760738
- Ten-m (Tenascin major): located in, ISS PMID:7760738
- Tig (Tiggrin): located in, IDA PMID:7760738; ISS PMID:7760738
- tnc (tenectin): is active in, IDA PMID:16510317
- Tsp (Thrombospondin): is active in, IBA | located in, IDA PMID:12691755
- vkg (viking): is active in, IBA | located in, HDA PMID:26896675; IEA
- wntD (wnt inhibitor of Dorsal): located in, NAS PMID:12717451

Genes annotated directly: is active in, IBA (32):
CG9297, CG14309, Hml, CG30281, CG9500, CG5550, CG1889, CG31999, CG1791, sca, Creld, CG31832, CG43333, CG5758, Plod, Fas1, Timp, AdamTS-B, CG8642, CG30280, Col4a1, Ccn, stl, CG41520, CG6788,
Mp, AdamTS-A, CG9593, CG10359, CG7668, CG15080, CG32373

Genes annotated directly: located in, ISS (28):
CG17211, CG5455, nord, Pxn, SP2353, Tb, Twdlalpha, TwdlB, Twdlbeta, TwdlC, TwdlE, TwdlG, TwdlJ, TwdlK, TwdlL, TwdlM, TwdlN, TwdlO, TwdlP, TwdlQ, TwdlR, TwdlS, TwdlT, TwdlV, TwdlW,
TwdlX, TwdlY, TwdlZ

Genes annotated directly: is active in, IBA | located in, IEA (5):
- CG17739 (uncharacterized protein)
- CG30046 (uncharacterized protein)
- CG30203 (uncharacterized protein)
- dlp (dally-like)
- fat-spondin (fat-spondin)

Genes annotated directly: located in, IEA (7):
CG14515, LanB2, CG8399, dally, l(2)34Fc, Mmp2, CG10031

Further genes annotated to more specific terms (157):
Acp65Aa, Ccp84Aa, Ccp84Ab, Ccp84Ac, Ccp84Ad, Ccp84Ae, Ccp84Af, Ccp84Ag, CG1136, CG13022, CG13670, CG15515, CG15754, CG15756, CG2150, CG32564, CG34461, CG34462, CG42342, CG42367, CG5639, CG8927, Cpr100A, Cpr11A, Cpr11B,
Cpr12A, Cpr23B, Cpr30B, Cpr30F, Cpr31A, Cpr35B, Cpr47Ea, Cpr47Eb, Cpr47Ec, Cpr47Ed, Cpr47Ee, Cpr47Ef, Cpr47Eg, Cpr49Aa, Cpr49Ab, Cpr49Ac, Cpr49Ad, Cpr49Ae, Cpr49Af, Cpr49Ag, Cpr49Ah, Cpr50Ca, Cpr50Cb, Cpr51A, Cpr56F,
Cpr57A, Cpr5C, Cpr60D, Cpr62Ba, Cpr62Bb, Cpr62Bc, Cpr64Aa, Cpr64Ab, Cpr64Ac, Cpr64Ad, Cpr65Au, Cpr65Av, Cpr65Aw, Cpr65Ax1, Cpr65Ax2, Cpr65Ay, Cpr65Az, Cpr65Ea, Cpr65Eb, Cpr65Ec, Cpr66Cb, Cpr66D, Cpr67B, Cpr67Fa1, Cpr67Fa2,
Cpr67Fb, Cpr72Ea, Cpr72Eb, Cpr72Ec, Cpr73D, Cpr76Ba, Cpr76Bb, Cpr76Bc, Cpr76Bd, Cpr78Ca, Cpr78Cb, Cpr78Cc, Cpr78E, Cpr92A, Cpr92F, Cpr97Ea, Cpr97Eb, Dg, dsx-c73A, Edg78E, Edg84A, Eig71Ee, frm, fs(1)N, Galphas,
Gasp, Glt, knk, l(3)mbn, Lcp1, Lcp2, Lcp3, Lcp4, Lcp65Aa, Lcp65Ab1, Lcp65Ab2, Lcp65Ac, Lcp65Ad, Lcp65Ae, Lcp65Af, Lcp65Ag1, Lcp65Ag2, Lcp65Ag3, Lcp9, magu, Ndg, obst-A, obst-B, obst-E, obst-F,
obst-G, obst-H, obst-I, obst-J, Pcp, Peritrophin-15a, Peritrophin-15b, Ppn, psd, resilin, serp, stw, trol, TwdlD, TwdlF, TwdlH, Vajk1, Vajk2, Vajk3, Vajk4, verm, Vm26Aa, Vm26Ab, Vm26Ac, Vm32E,
Vm34Ca, Vml, wb, y, yellow-f, yellow-f2, yellow-h

Identifier: GO:0031012
Synonyms: proteinaceous extracellular matrix
Parent terms: is a external encapsulating structure
Child terms with annotated genes: basement membrane (23); network-forming collagen trimer (3); specialized extracellular matrix (171)
